PDHA2
Homo sapiens, miEAA, miRTarBase mature

microRNAs (2):
- hsa-miR-21-5p
- hsa-miR-26b-5p
